18812457-Table3
Homo sapiens, Harmonizome dataset GeneSigDB Published Gene Signatures

Study: PMID:18812457
Link: http://genesigdb.org/genesigdb/signaturedetail.jsp?signatureId=18812457-Table3
Set type: PubMedID
Association: gene-PubMedID associations by PubMedID of publication reporting gene signature
Measurement: association by data aggregation

Genes (26):
- ACADVL (acyl-CoA dehydrogenase very long chain)
- ACSL1 (acyl-CoA synthetase long chain family member 1)
- ADRA2A (adrenoceptor alpha 2A)
- ADRA2B (adrenoceptor alpha 2B)
- CHRM3 (cholinergic receptor muscarinic 3)
- CNTFR (ciliary neurotrophic factor receptor)
- CRHR1 (corticotropin releasing hormone receptor 1)
- CSHL1 (chorionic somatomammotropin hormone like 1)
- DRD3 (dopamine receptor D3)
- DRD5 (dopamine receptor D5)
- FASN (fatty acid synthase)
- GABRA2 (gamma-aminobutyric acid type A receptor subunit alpha2)
- GABRA3 (gamma-aminobutyric acid type A receptor subunit alpha3)
- GABRA4 (gamma-aminobutyric acid type A receptor subunit alpha4)
- GABRA5 (gamma-aminobutyric acid type A receptor subunit alpha5)
- LPIN1 (lipin 1)
- MC1R (melanocortin 1 receptor)
- MC2R (melanocortin 2 receptor)
- MCHR1 (melanin concentrating hormone receptor 1)
- NPY2R (neuropeptide Y receptor Y2)
- NPY6RP (neuropeptide Y receptor Y6, pseudogene)
- NTF3 (neurotrophin 3)
- NTRK3 (neurotrophic receptor tyrosine kinase 3)
- PCSK1N (proprotein convertase subtilisin/kexin type 1 inhibitor)
- RELN (reelin)
- SLC6A4 (solute carrier family 6 member 4)
